Disease: Bipolar I disorder
Species: Homo sapiens
Database: DisGeNET, all sources
UMLS: C0853193
Class: Mental or Behavioral Dysfunction

Score 0.3 or more (17):
BCL2, GADL1, DAO, EGR1, EGR4, GRIK3, HSPA5, PON1, CCL2, XBP1, NRXN3, NRG3, KAT6B, TRPC7, SLC22A16, NR2E1, MIR206

Score below 0.1, mostly text-mined (66):
- COMT (catechol-O-methyltransferase)
- BMAL1 (basic helix-loop-helix ARNT like 1)
- BDNF (brain derived neurotrophic factor)
- COL2A1 (collagen type II alpha 1 chain)
- SLC6A4 (solute carrier family 6 member 4)
- TNF (tumor necrosis factor)
- ALDH2 (aldehyde dehydrogenase 2 family member)
- BAG1 (BAG cochaperone 1)
- EGR3 (early growth response 3)
- GSK3B (glycogen synthase kinase 3 beta)
- NRG1 (neuregulin 1)
- HTR2A (5-hydroxytryptamine receptor 2A)
- NDUFV2 (NADH:ubiquinone oxidoreductase core subunit V2)
- RARB (retinoic acid receptor beta)
- SAFB (scaffold attachment factor B)
- SOD2 (superoxide dismutase 2)
- RTN3 (reticulon 3)
- DTNBP1 (dystrobrevin binding protein 1)
- TPH2 (tryptophan hydroxylase 2)
- ADH1B (alcohol dehydrogenase 1B (class I), beta polypeptide)
- GRK3 (G protein-coupled receptor kinase 3)
- CDS1 (CDP-diacylglycerol synthase 1)
- CHRNA2 (cholinergic receptor nicotinic alpha 2 subunit)
- CRP (C-reactive protein)
- CTLA4 (cytotoxic T-lymphocyte associated protein 4)
- ACE (angiotensin I converting enzyme)
- DLX4 (distal-less homeobox 4)
- DRD1 (dopamine receptor D1)
- DRD2 (dopamine receptor D2)
- EGR2 (early growth response 2)
- EIF4EBP1 (eukaryotic translation initiation factor 4E binding protein 1)
- GABRA5 (gamma-aminobutyric acid type A receptor subunit alpha5)
- GABRA6 (gamma-aminobutyric acid type A receptor subunit alpha6)
- GABRB3 (gamma-aminobutyric acid type A receptor subunit beta3)
- GABRP (gamma-aminobutyric acid type A receptor subunit pi)
- GAD1 (glutamate decarboxylase 1)
- GRN (granulin precursor)
- GRM7 (glutamate metabotropic receptor 7)
- DNAJB1 (DnaJ heat shock protein family (Hsp40) member B1)
- HTR2C (5-hydroxytryptamine receptor 2C)
- IGFBP2 (insulin like growth factor binding protein 2)
- IL1A (interleukin 1 alpha)
- IL1B (interleukin 1 beta)
- IL6 (interleukin 6)
- MSRA (methionine sulfoxide reductase A)
- MTHFR (methylenetetrahydrofolate reductase)
- NPAS2 (neuronal PAS domain protein 2)
- NTRK2 (neurotrophic receptor tyrosine kinase 2)
- P2RX7 (purinergic receptor P2X 7)
- RGS4 (regulator of G protein signaling 4)
- TH (tyrosine hydroxylase)
- TRPM2 (transient receptor potential cation channel subfamily M member 2)
- ST8SIA2 (ST8 alpha-N-acetyl-neuraminide alpha-2,8-sialyltransferase 2)
- TIMELESS (timeless circadian regulator)
- BAG3 (BAG cochaperone 3)
- PDLIM5 (PDZ and LIM domain 5)
- ARID3B (AT-rich interaction domain 3B)
- TUBA8 (tubulin alpha 8)
- ZNF804A (zinc finger protein 804A)
- OPN4 (opsin 4)
- PPM1K (protein phosphatase, Mg2+/Mn2+ dependent 1K)
- ANKK1 (ankyrin repeat and kinase domain containing 1)
- DAOA (D-amino acid oxidase activator)
- DAOA-AS1 (DAOA antisense RNA 1)
- H19 (H19 imprinted maternally expressed transcript)
- TEMPS (Temple syndrome)
